# oocyte microtubule cytoskeleton polarization (GO:0008103)

Organism: Drosophila melanogaster
Source: FlyEnrichr library GO Biological Process GeneRIF
Set type: genes linked to the term through PubMed papers that mention both

Genes (12):
- aPKC (atypical protein kinase C)
- armi (armitage)
- baz (bazooka)
- BicD (Bicaudal D)
- didum (dilute class unconventional myosin)
- egl (egalitarian)
- l(2)gl (lethal (2) giant larvae)
- lok (loki)
- mei-41 (meiotic 41)
- osk (oskar)
- par-1 (par-1)
- Rab6 (Rab6)
